Organism: Canis lupus familiaris
Source: Gene Ontology annotations
Aspect: biological process
Evidence codes: IBA biological aspect of ancestor; IEA electronic annotation

Genes annotated directly (2):
- NUDT3 (nudix hydrolase 3): involved in, IBA; IEA
- NUDT4 (nudix hydrolase 4): involved in, IBA

GO term: diphosphoinositol polyphosphate catabolic process
The chemical reactions and pathways resulting in the breakdown of a diphosphoinositol polyphosphate, 1,2,3,4,5,6-cyclohexanehexol with one or more diphosphate groups and multiple monophosphate groups attached.
Identifier: GO:0071544
Synonyms: diphosphoinositol polyphosphate breakdown; diphosphoinositol polyphosphate catabolism; diphosphoinositol polyphosphate degradation
Parent terms: is a diphosphoinositol polyphosphate metabolic process; is a inositol phosphate catabolic process
